# distal myopathy with anterior tibial onset

Organism: Rattus norvegicus
Source: Alliance of Genome Resources disease annotations
Evidence codes: IEA electronic annotation

A distal myopathy that is characterized by onset at 14-28 years of age starting first in the anterior tibial muscles and involving both upper and lower proximal muscles that has material basis in homozygous mutation in the gene encoding dysferlin (DYSF) on chromosome 2p13.

Associated genes (1):
- Dysf (dysferlin): implicated via orthology, IEA based on DYSF (Hsa)

Identifier: DOID:0111187
Synonyms: distal muscular dystrophy with anterior tibial onset; DMAT
Parent terms: is a autosomal recessive disease; is a distal myopathy
